Organism: Gallus gallus
Source: miEAA, miRBase Seed family mature

microRNAs (1):
gga-miR-12235-5p

microRNA set: GUGUGUG
